# mitochondrial proton-transporting ATP synthase, stator stalk (GO:0000274)

Organism: Homo sapiens
Source: miEAA, GO Annotations indirect mature

microRNAs (4):
hsa-miR-182-5p, hsa-miR-30e-5p, hsa-miR-324-5p, hsa-miR-877-5p
